protein binding (part 7 of 61)
Homo sapiens, Gene Ontology annotations

Binding to a protein.

Identifier: GO:0005515
Synonyms: protein amino acid binding
Parent terms: is a binding
Child terms with annotated genes: SNARE binding (98); opsonin binding (21); complement binding (25); farnesylated protein binding (1); G-protein alpha-subunit binding (31); fibronectin binding (29); p53 binding (71); opsin binding (5); dystroglycan binding (12); signaling receptor binding (1356); calmodulin binding (123); lamin binding (17); profilin binding (12); beta-catenin binding (105); cytoskeletal protein binding (962); transcription factor binding (592); Wnt-protein binding (31); growth factor binding (128); enzyme binding (2112); protein domain specific binding (603); cytokine binding (142); clathrin binding (47); cyclin binding (32); hemoglobin binding (9); GTP-dependent protein binding (24); beta-2-microglobulin binding (11); kininogen binding (2); heat shock protein binding (133); translation initiation factor binding (33); G-protein beta-subunit binding (24); G-protein gamma-subunit binding (2); haptoglobin binding (2); ubiquitin-like protein binding (112); copper-dependent protein binding (2); GTPase activating protein binding (12); apolipoprotein binding (18); very-low-density lipoprotein particle binding (5); inhibin binding (4); nodal binding (6); co-receptor binding (13); histone binding (172); identical protein binding (2226); X11-like protein binding (1); ATP-dependent protein binding (7); SMC family protein binding (1); laminin binding (25); proteoglycan binding (40); angiostatin binding (4); phosphatidylinositol 3-kinase binding (27); insulin binding (5); insulin receptor substrate binding (13); transmembrane transporter binding (148); S100 protein binding (14); alpha-catenin binding (11); gamma-catenin binding (12); dynein light chain binding (9); dynein heavy chain binding (14); dynein intermediate chain binding (37); TRAIL binding (5); SMAD binding (79)
Aspect: molecular function
Further genes annotated only to more specific terms: 1014
Evidence codes: IDA direct assay; IMP mutant phenotype; IPI physical interaction; ISS sequence or structural similarity; TAS traceable author statement

Genes annotated directly, continued:
- FCER1A: enables, IPI with UniProtKB:P01854 PMID:10917520; IPI with MESD PMID:32296183
- MAPKAPK3: enables, IPI with HSPB1 PMID:21575178; IPI with MAPK11 PMID:21988832; IPI with MAPK14 PMID:23455922; IPI with UniProtKB:P27958-PRO_0000037566 PMID:23487458; 17 more
- MRGPRX4: enables, IPI with RAMP1 (occurs in plasma membrane) PMID:39083597; IPI with RAMP2 (occurs in plasma membrane) PMID:39083597; IPI with RAMP3 (occurs in plasma membrane) PMID:39083597
- NPY4R: enables, IPI with RAMP1 (occurs in plasma membrane) PMID:39083597; IPI with RAMP2 (occurs in plasma membrane) PMID:39083597; IPI with RAMP3 (occurs in plasma membrane) PMID:39083597
- EPS8L3: enables, IPI with ABI1 PMID:14565974
- LACTB (lactamase beta): enables, IPI with CCDC102A PMID:28514442; IPI with CCDC102A PMID:33961781
- EIF4G2: enables, IPI with EIF4A1 PMID:16166382; IPI with EIF2S2 PMID:16932749; IPI with EIF4A1 PMID:16932749; IPI with DAZAP2 PMID:17984221; 6 more
- RIMKLA: enables, IPI with HRAS PMID:32814053; IPI with GSN PMID:32814053; IPI with FGFR3 PMID:32814053; IPI with HTT PMID:32814053
- FAM220A: enables, IPI with TEKT4 PMID:32296183; IPI with NEK6 PMID:32296183
- PSMA5: enables, IPI with PSMA7 PMID:15225636; IPI with PSMA4 PMID:15225636; IPI with PSMG1 PMID:16251969; IPI with PSMG2 PMID:16251969; 10 more
- RTN4: enables, IPI with BCL2 PMID:11126360; IPI with BCL2L1 PMID:11126360; IPI with BACE1 PMID:15286784; IPI with RTN3 PMID:16189514; 28 more
- PRDX2: enables, IPI with TXN PMID:17557078; IPI with TXN PMID:25402766; IPI with STAT3 PMID:25402766
- SMC1A: enables, IPI with UniProtKB:Q9DGN1 PMID:11076961; IPI with NUMA1 (part of mitotic spindle assembly) PMID:11590136; IPI with BRCA1 PMID:11877377; IPI with CHTF18 PMID:12930902; 46 more
- C11orf52: enables, IPI with RMC1 PMID:32296183
- OLIG1: enables, IPI with SMAD2 PMID:18923419; IPI with SH2D1B PMID:25814554; IPI with YES1 PMID:25814554; IPI with HCK PMID:25814554; 2 more
- IQGAP3: enables, IPI with UniProtKB:G5E9A7 PMID:32814053; IPI with KLF11 PMID:32814053; IPI with GSN PMID:32814053; IPI with FGFR3 PMID:32814053; 2 more
- CENPO: enables, IPI with UniProtKB:Q96L14 PMID:16189514; IPI with UniProtKB:Q96L14 PMID:19447967; IPI with FOS PMID:25416956; IPI with CENPP PMID:25416956; 8 more
- GAS2: enables, IPI with TBC1D21 PMID:32296183
- PPP3CB: enables, IPI with IRF2 PMID:21903422; IPI with UniProtKB:Q99J34 PMID:21903422; IPI with SLC9A1 PMID:22688515; IPI with ATOH8 PMID:26496921; 5 more
- TRAF7: enables, IPI with MAP3K3 PMID:14743216; IPI with MAP3K3 PMID:15001576; IPI with UniProtKB:Q9ERK0 PMID:21903422; IPI with MAP3K3 PMID:32707033; 21 more
- PAPOLA: enables, IPI with AHCYL1 PMID:19224921; IPI with UniProtKB:Q9D824 PMID:19224921; IPI with CPSF1 PMID:7590244
- FAM86C1P: enables, IPI with EEF2KMT PMID:23349634; IPI with TRAF1 PMID:25416956; IPI with BCAS2 PMID:32296183; IPI with VENTX PMID:32296183; 19 more
- PUS10: enables, IPI with ABITRAM PMID:28514442; IPI with KRT14 PMID:32296183; IPI with KRT16 PMID:32296183; IPI with GLO1 PMID:32296183; 5 more
- NDUFAF8: enables, IPI with NDUFAF5 PMID:27499296; IPI with NDUFAF5 PMID:28514442; IPI with NDUFAF5 PMID:33961781
- SLC12A7 (solute carrier family 12 member 7): enables, IPI with GJB1 PMID:32296183; IPI with OPRD1 PMID:32296183; IPI with TMBIM6 PMID:32296183; IPI with SLC10A1 PMID:32296183; 9 more
- CDK17 (cyclin dependent kinase 17): enables, IPI with YWHAZ PMID:15161933; IPI with YWHAZ PMID:28514442; IPI with CDK16 PMID:28514442; IPI with BICDL2 PMID:32296183; 8 more
- CEP68: enables, IPI with CTBP1 PMID:25416956; IPI with USHBP1 PMID:25416956; IPI with PCNT PMID:25503564; IPI with PLK1 PMID:25503564; 9 more
- MPPED2 (metallophosphoesterase domain containing 2): enables, IPI with TRIP13 PMID:19060904; IPI with RXRG PMID:25416956; IPI with VAC14 PMID:25416956; IPI with TRIP13 PMID:25416956; 12 more
- SCAF1: enables, IPI with GSC2 PMID:32296183; IPI with UniProtKB:Q6FHY5 PMID:32296183; IPI with MTSS2 PMID:32296183; IPI with RTN4IP1 PMID:32296183; 1 more
- AKT1S1: enables, IPI with YWHAH PMID:12524439; IPI with YWHAZ PMID:15161933; IPI with RPTOR PMID:17386266; IPI with UniProtKB:P29311 PMID:17604271; 16 more
- CD209: enables, IPI with UniProtKB:Q03463-PRO_0000278734 PMID:12609975; IPI with ITGAM, CEACAM1 PMID:16246332; IPI with CEACAM1 PMID:16282604; IPI with VAC14 PMID:25416956; 23 more
- FAM86B2: enables, IPI with EEF2KMT PMID:23349634
- CLEC4M: enables, IPI with PLPP6 PMID:32296183; IPI with IFT20 PMID:32296183; IPI with UniProtKB:P0DTC2 PMID:32607506; IPI with UniProtKB:P0DTC2 PMID:32766577; 4 more
- THEM4: enables, IPI with AKT1 PMID:19541650; IPI with AKT1 PMID:22309289; IPI with AKT1 PMID:24670654; IPI with HRAS PMID:32814053; 5 more
- CCDC28A (coiled-coil domain containing 28A): enables, IPI with MYOG PMID:25416956; IPI with ICA1 PMID:25416956; IPI with KIFC3 PMID:25416956; IPI with KRTAP9-2 PMID:25416956; 2 more
- MYLIP: enables, IPI with CNPY2 PMID:12826659; IPI with LNX2 PMID:21516116; IPI with MIPOL1 PMID:25416956; IPI with RASSF5 PMID:25416956; 36 more
- SLC14A2: enables, IPI with SNAPIN PMID:17702749; IPI with UniProtKB:A5PKU2 PMID:32296183; IPI with LAT PMID:32296183; IPI with VAMP5 PMID:32296183; 9 more
- S100B: enables, IPI with S100A6 PMID:10913138; IPI with S100A6 (occurs in cytoplasm) PMID:10913138; IPI with S100A1 PMID:10913138; IPI with S100A11 PMID:10913138; 64 more
- NDUFAF1 (NADH:ubiquinone oxidoreductase complex assembly factor 1): enables, IPI with ECSIT PMID:17344420; IPI with ACAD9 PMID:20816094; IPI with PNLIPRP1 PMID:32296183; IPI with TMEM97 PMID:32296183; 10 more
- FAM32A: enables, IPI with CWC22 PMID:22365833
- SPEM1: enables, IPI with PPP1R1A PMID:28514442; IPI with PPP1R1A PMID:33961781
- MT-CO3: enables, IPI with SNCA PMID:12059041
- WDR24: enables, IPI with APPBP2 PMID:16189514; IPI with SESN2 PMID:25263562; IPI with SESN3 PMID:25263562; IPI with WDR59 PMID:25263562; 14 more
- RALGDS: enables, IPI with HRAS PMID:20936779; IPI with RAP1B PMID:21988832; IPI with RAP1B PMID:22705156; IPI with HRAS PMID:24441586; 6 more
- LRATD2: enables, IPI with CTNNA1 PMID:12477722; IPI with UROD PMID:25416956; IPI with CHEK2 (occurs in nucleus) PMID:25640309; IPI with RAD51 (occurs in nucleus) PMID:25640309; 7 more
- PLAGL1 (PLAG1 like zinc finger 1): enables, IPI with TLE5 PMID:32296183; IPI with KANK2 PMID:32296183
- ABLIM3: enables, IPI with IKZF3 PMID:25416956; IPI with SSX2IP PMID:25416956; IPI with IKZF3 PMID:31515488; IPI with SNW1 PMID:32296183; 10 more
- CLIC1 (CLIC family member 1): enables, IPI with AKAP9 PMID:12163479; IPI with TRAPPC2 PMID:12681486; IPI with LSM1 PMID:14667819; IPI with PSMD10 PMID:24338975; 10 more
- PLEKHG4B: enables, IPI with FHL3 PMID:27107012; IPI with ARHGEF11 PMID:32203420; IPI with ARHGEF12 PMID:32203420; IPI with ANXA2 PMID:33310911
- CIMIP2B: enables, IPI with MAGEB4 PMID:32296183; IPI with TLX3 PMID:32296183; IPI with CLIC3 PMID:32296183; IPI with GPANK1 PMID:32296183; 17 more
- SNAPC3: enables, IPI with SNAPC1 PMID:11056176; IPI with CEP57L1 PMID:25416956; IPI with HSD17B14 PMID:25416956; IPI with SNAPC1 PMID:28514442; 15 more
- SH3BP4: enables, IPI with YWHAZ PMID:15161933; IPI with TFRC PMID:16325581; IPI with UniProtKB:P39052 PMID:16325581; IPI with EPS15 PMID:16325581; 19 more
- VAMP4: enables, IPI with STX4 PMID:16189514; IPI with STX6 PMID:19557002; IPI with SNAP29 PMID:25416956; IPI with STX4 PMID:25416956; 46 more
- HPD: enables, IPI with TTC36 (has input TTC36) PMID:31537781; IPI with PELI1 (has input PELI1) PMID:31537781; IPI with STK33 (has input STK33) PMID:31537781
- FAM78A: enables, IPI with UniProtKB:A0A6Q8PF08 PMID:32814053; IPI with HTT PMID:32814053; IPI with PEX26 PMID:32814053
- MRFAP1L2: enables, IPI with CDK2AP1 PMID:24248101
- LIMK1: enables, IPI with PAK1 (occurs in ruffle membrane) PMID:10559936; IPI with ROCK1 PMID:10652353; IPI with LATS1 (occurs in cytoplasm; occurs in midbody) PMID:15220930; IPI with SSH1 PMID:15660133; 13 more
- HRG: enables, IPI with THBS1 PMID:11134179; IPI with PLG PMID:15220341; IPI with ATP5F1A PMID:19285951; IPI with PLG PMID:19712047; 6 more
- KRTAP19-3: enables, IPI with CYSRT1 PMID:32296183; IPI with CREB5 PMID:32296183; IPI with ARID5A PMID:32296183; IPI with VAC14 PMID:32296183; 13 more
- AREL1: enables, IPI with SEPTIN4, HTRA2, DIABLO PMID:23479728; IPI with SOCS2 PMID:31578312
- EFR3B: enables, IPI with TTC7B PMID:23229899; IPI with TTC7B PMID:26571211
- PTPRD: enables, IPI with MTSS1 PMID:12570871; IPI with AURKA PMID:22305495; IPI with LRFN4 PMID:32822567; IPI with LRFN5 PMID:32822567; 4 more
- DACT2 (dishevelled binding antagonist of beta catenin 2): enables, IPI with CYSRT1 PMID:32296183
- LXN: enables, IPI with MAGEA8 PMID:25416956; IPI with DPYD PMID:25416956; IPI with GSG1L PMID:25416956; IPI with ZKSCAN4 PMID:25416956; 22 more
- METTL17: enables, IPI with MDFI PMID:16189514; IPI with ATXN1 PMID:16713569; IPI with TRIP6 PMID:21516116; IPI with TFIP11 PMID:21516116; 38 more
- CMKLR2 (chemerin chemokine-like receptor 2): enables, IPI with UniProtKB:P08563-PRO_0000041304 PMID:24955142; IPI with RAMP1 (occurs in plasma membrane) PMID:39083597; IPI with RAMP3 (occurs in plasma membrane) PMID:39083597
- IRX6: enables, IPI with CRX PMID:32296183; IPI with TBX19 PMID:32296183; IPI with GLRX3 PMID:32296183; IPI with MYL2 PMID:32296183; 8 more
- MID2: enables, IPI with ZNF785 PMID:25416956; IPI with BCL6B PMID:25416956; IPI with PTCD2 PMID:25416956; IPI with LGALS8 PMID:25416956; 274 more
- HP: enables, IPI with APOA1 PMID:19758344; IPI with APOE PMID:19758344; IPI with ERGIC3 PMID:31142615
- NXPE1: enables, IPI with AHCYL1 PMID:32814053; IPI with CDH1 PMID:32814053; IPI with CALR PMID:32814053; IPI with DLST PMID:32814053; 1 more
- SEC14L5: enables, IPI with PSMC6 PMID:32296183
- DNPH1: enables, IPI with TERF1 PMID:21044950; IPI with DDIT4L PMID:32296183; IPI with PRKCA PMID:32814053; IPI with YWHAG PMID:32814053; 3 more
- SPA17: enables, IPI with AKAP3 PMID:15257753; IPI with ROPN1 PMID:17551920; IPI with AKAP7 PMID:25416956; IPI with MYL6B PMID:25416956; 10 more
- TSC22D3: enables, IPI with BRME1 PMID:25416956; IPI with MAD1L1 PMID:25416956; IPI with REL PMID:32296183; IPI with MAD1L1 PMID:32296183
- FHL1 (four and a half LIM domains 1): enables, IPI with PRNP PMID:18482256; IPI with NRIP1 PMID:19401155; IPI with PPP2CB PMID:20969868; IPI with AKAP12 PMID:21900206; 3 more
- MS4A3: enables, IPI with CDKN3 PMID:15671017; IPI with TMEM218 PMID:32296183; IPI with SGTA PMID:32296183; IPI with ZFPL1 PMID:32296183; 34 more
- PXMP2: enables, IPI with PEX19 PMID:11590176; IPI with PEX19 PMID:14709540; IPI with SIVA1 PMID:16683188; IPI with PEX19 PMID:21102411; 2 more
- CDON (cell adhesion associated, oncogene regulated): enables, IPI with BOC PMID:11782431; IPI with UniProtKB:Q62226 PMID:18794898; IPI with ABL1 PMID:19470755; IPI with DHH PMID:20519495; 2 more
- PNLIPRP1: enables, IPI with LEUTX PMID:32296183; IPI with PEX12 PMID:32296183; IPI with NEMP1 PMID:32296183; IPI with GPR42 PMID:32296183; 34 more
- SEMA7A: enables, IPI with NCK1 PMID:17474147; IPI with PLXNC1 PMID:20727575; IPI with PLXNC1 PMID:35922511
- STN1: enables, IPI with ACD PMID:19648609; IPI with ACD (occurs in nucleus) PMID:19648609; IPI with CTC1 PMID:19854130; IPI with TEN1 PMID:19854130; 30 more
- ZER1: enables, IPI with PRRC2B PMID:33961781; IPI with EXOG PMID:33961781
- POLR2B: enables, IPI with WDR82 PMID:17998332
- P2RY11: enables, IPI with RAMP1 (occurs in plasma membrane) PMID:39083597; IPI with RAMP2 (occurs in plasma membrane) PMID:39083597; IPI with RAMP3 (occurs in plasma membrane) PMID:39083597
- ITPR3 (inositol 1,4,5-trisphosphate receptor type 3): enables, IPI with TRPC3 PMID:10611319; IPI with TRPC1 PMID:19052258; IPI with CAV1 PMID:19052258; IPI with TMBIM4 PMID:19553469; 5 more
- IARS1: enables, IPI with EPRS1 (occurs in nucleus) PMID:10913161; IPI with EPRS1 (occurs in nucleus) PMID:11142386; IPI with EPRS1 (occurs in nucleus) PMID:30021884; IPI with EPRS1 (occurs in nucleus) PMID:33961781; 1 more
- GOLGB1: enables, IPI with PLK3 PMID:14980500; IPI with PFN2 PMID:16169070
- ZBTB35: enables, IPI with FHL2 PMID:25416956; IPI with FHL5 PMID:28514442; IPI with FHL2 PMID:31515488; IPI with PIP4K2B PMID:32296183; 5 more
- CUL9: enables, IPI with TP53 PMID:18230339; IPI with TP53 PMID:22653443; IPI with RBX1 PMID:24793696; IPI with CUL7 PMID:24793696; 6 more
- NSD1: enables, IPI with RELA PMID:20080798; IPI with HMGA1 (occurs in nucleus) PMID:30021884; IPI with H2BC21 (occurs in nucleus) PMID:30021884; IPI with CYSRT1 PMID:32296183; 7 more
- STAP1: enables, IPI with SH3KBP1 PMID:15090612; IPI with URI1 PMID:17936702; IPI with SH3KBP1 PMID:21516116; IPI with MET PMID:24728074; 9 more
- CASP7: enables, IPI with BIRC2 PMID:11084335; IPI with XIAP PMID:11257230; IPI with XIAP PMID:11257231; IPI with MAPT PMID:12888622; 15 more
- C12orf57: enables, IPI with INSL3 PMID:32296183; IPI with ANKK1 PMID:32296183
- ASXL2: enables, IPI with MBD6 PMID:28514442; IPI with MBD6 PMID:32296183; IPI with SPOP PMID:35512704
- KREMEN1: enables, IPI with LRP6 PMID:17804805; IPI with DKK1 PMID:17804805; IPI with RSPO1 PMID:17804805; IPI with DKK1 PMID:27524201
- ENTPD1: enables, IPI with RANBP9 PMID:16478441
- ETFRF1: enables, IPI with NDUFAB1 PMID:27499296; IPI with ETFA PMID:27499296; IPI with ETFB PMID:27499296; IPI with AGTRAP PMID:32296183; 2 more
- S100A11: enables, IPI with S100B (occurs in cytoplasm) PMID:10913138; IPI with TP53 PMID:31837246; IPI with TRPM4 PMID:31837246; IPI with NTAQ1 PMID:32296183; 1 more
- PRRG4: enables, IPI with NEDD4 PMID:23873930; IPI with YAP1 PMID:23873930; IPI with MAGI3 PMID:23873930; IPI with UniProtKB:Q6RHR9-1 PMID:23873930; 11 more
- GPR12: enables, IPI with GRID2IP PMID:36115835; IPI with MPDZ PMID:36115835; IPI with DLG4 PMID:36115835; IPI with APBA1 PMID:36115835; 18 more
- HBP1: enables, IPI with RB1 PMID:23859194
- RBM39: enables, IPI with RSRC1 PMID:15798186; IPI with PCBP1 PMID:17389360; IPI with SAP18 PMID:22365833; IPI with SRPK2 PMID:22365833; 56 more
- KCTD15: enables, IPI with KCTD1 PMID:25416956; IPI with NOTCH2NLA PMID:25416956; IPI with CYSRT1 PMID:32296183; IPI with NOTCH2NLC PMID:32296183; 15 more
- ECI2: enables, IPI with ECH1 PMID:27499296; IPI with TNPO3 PMID:32296183; IPI with ECH1 PMID:33961781
- CHPT1: enables, IPI with TLCD4 PMID:32296183
- SPANXB1: enables, IPI with ARID4B PMID:32296183; IPI with SNX32 PMID:32296183; IPI with NTAQ1 PMID:32296183; IPI with UBL5 PMID:32296183; 1 more
- ERBIN (erbb2 interacting protein): enables, IPI with DST PMID:11375975; IPI with PKP4 PMID:12047349; IPI with PKP4 PMID:16203728; IPI with NOD2 PMID:16203728; 28 more
- SAPCD1: enables, IPI with HGS PMID:32296183; IPI with TCAP PMID:32296183; IPI with HSF2BP PMID:32296183; IPI with RIPPLY1 PMID:32296183; 24 more
- ZRSR2: enables, IPI with SRPK2 PMID:23602568; IPI with SRPK1 PMID:23602568; IPI with CLK2 PMID:25416956; IPI with SRPK2 PMID:25416956; 27 more
- LIN9: enables, IPI with MYBL2 PMID:17159899; IPI with E2F4 PMID:17159899; IPI with MYBL2 PMID:17531812; IPI with E2F4 PMID:17531812; 2 more
- HDAC10: enables, IPI with NUDT21 PMID:17172643; IPI with HSPA8 PMID:23801752; IPI with MSH2 PMID:26221039; IPI with TRIM54 PMID:31391242; 7 more
- S100A3: enables, IPI with TP53 PMID:31837246; IPI with TRPM4 PMID:31837246; IPI with S100A1 PMID:32296183; IPI with S100A2 PMID:32296183; 3 more
- MS4A14: enables, IPI with CDIPT PMID:32296183; IPI with TMEM86B PMID:32296183; IPI with CLDN19 PMID:32296183; IPI with TMEM54 PMID:32296183; 2 more
- CD8A: enables, IPI with HLA-G PMID:12853576; IPI with LCK PMID:2470098; IPI with CD8B PMID:2493728; IPI with HLA-A PMID:9177355
- TANC2: enables, IPI with TAX1BP3 PMID:33961781; IPI with SNX27 PMID:33961781; IPI with GRID2IP PMID:36115835; IPI with TAX1BP3 PMID:36115835; 21 more
- ARPIN: enables, IPI with ARPC2 PMID:24132237; IPI with TRIM27 PMID:25416956; IPI with NIF3L1 PMID:25416956; IPI with TNKS2 PMID:26774128; 1 more
- NT5DC1: enables, IPI with UniProtKB:Q58FG1 PMID:28514442; IPI with UniProtKB:Q58FG1 PMID:33961781
- TBCB: enables, IPI with GAN PMID:16303566; IPI with USP7 PMID:16713569; IPI with DCTN1 PMID:22777741; IPI with TUBA4A PMID:28514442; 1 more
- GPHA2: enables, IPI with GPHB5 PMID:12045258
- ZNF667: enables, IPI with KRTAP10-7 PMID:32296183
- LINC-PINT: enables, IPI with PAF1 PMID:30367041; IPI with PAF1 (occurs in nucleus) PMID:30367041; IPI with FOXM1 PMID:33754036
- PMM1: enables, IPI with RAB6A PMID:16189514; IPI with RAB6A PMID:25416956; IPI with RAB6A PMID:32296183; IPI with RAB6B PMID:32296183
- ZSCAN22: enables, IPI with ZNF483 PMID:25416956; IPI with ZNF496 PMID:25416956; IPI with PGBD1 PMID:25416956; IPI with ZNF446 PMID:25416956; 45 more
- EFNA5: enables, IPI with EPHA4 PMID:19836338; IPI with EPHA4 PMID:19875447; IPI with EPHA2 PMID:20228801; IPI with EPHA2 PMID:20505120; 34 more
- STMN2: enables, IPI with TEX11 PMID:16189514; IPI with ITM2C PMID:18452648; IPI with CIB1 (occurs in perinuclear region of cytoplasm; occurs in lamellipodium) PMID:21215777; IPI with TXLNA PMID:25416956; 13 more
- PTPN1: enables, IPI with UniProtKB:P35570 PMID:10660596; IPI with GRB2 PMID:10660596; IPI with BCAR1 PMID:10889023; IPI with SRC PMID:11007774; 94 more
- CORO2A (coronin 2A): enables, IPI with NR1H2 PMID:21331046; IPI with FXN PMID:32814053; IPI with LITAF PMID:32814053; IPI with BCLAF1 PMID:33961781
- MTSS1: enables, IPI with HTT PMID:15383276; IPI with UniProtKB:Q60598 PMID:15688017
- AQP6: enables, IPI with UniProtKB:A0A087WZY1 PMID:32296183; IPI with MGLL PMID:32296183; IPI with TMEM120B PMID:32296183; IPI with TMEM218 PMID:32296183; 313 more
- TAF9B: enables, IPI with TAF6 PMID:15899866; IPI with TAF5 PMID:15899866; IPI with DRAP1 PMID:16189514; IPI with DRAP1 PMID:25416956; 6 more
- TMCC1: enables, IPI with TMCC2 PMID:24454821; IPI with RPL4 PMID:24454821; IPI with RPS6 PMID:24454821; IPI with TMCC3 PMID:24454821
- SIGLEC16: enables, IPI with TYROBP PMID:28100677
- NLGN4X: enables, IPI with UniProtKB:P31016 PMID:11368788; IPI with SNTG2 PMID:17292328; IPI with UniProtKB:Q63373-3 PMID:20543817; IPI with MPDZ PMID:36115835; 15 more
- ANOS1: enables, IPI with FGFR1 (occurs in plasma membrane) PMID:19696444; IPI with NCALD PMID:32296183; IPI with UBQLN1 PMID:32296183
- HAUS4 (HAUS augmin like complex subunit 4): enables, IPI with HAUS6 PMID:19369198; IPI with HAUS1 PMID:19369198; IPI with HAUS6 PMID:20360068; IPI with HAUS1 PMID:20360068; 5 more
- FSHR: enables, IPI with YWHAQ PMID:15196694; IPI with FOXO1 PMID:17030088; IPI with APPL2 PMID:17030088; IPI with YWHAQ PMID:20600589; 3 more
- CTNNBL1: enables, IPI with CDC5L PMID:18722174; IPI with CDC5L PMID:20176811; IPI with CWC15 PMID:20176811; IPI with CWC15 (occurs in nucleus) PMID:20176811; 21 more
- ANKRD29: enables, IPI with GYPA PMID:32296183; IPI with HLCS PMID:32296183; IPI with GTF2H5 PMID:32296183; IPI with FERMT3 PMID:32296183; 6 more
- LARP4B: enables, IPI with RACK1 PMID:21988832; IPI with RACK1 PMID:25416956; IPI with RACK1 PMID:28514442; IPI with ATXN1L PMID:32296183; 24 more
- DNAJC1: enables, IPI with SERPINA3 PMID:14668352; IPI with MT1H PMID:14668352; IPI with ITIH4 PMID:16271702; IPI with RMND1 PMID:28514442; 12 more
- NUMA1: enables, IPI with SMC1A (part of mitotic spindle assembly) PMID:11590136; IPI with SMC3 (part of mitotic spindle assembly) PMID:11590136; IPI with GPSM2 PMID:11781568; IPI with TNKS PMID:12080061; 24 more
- ABCE1: enables, IPI with UniProtKB:P03347-1 PMID:16275648; IPI with UniProtKB:Q9WH76 PMID:25944354; IPI with EIF3J PMID:32296183; IPI with EIF3J PMID:35271311; 1 more
- UBA52 (ubiquitin A-52 residue ribosomal protein fusion product 1): enables, IPI with UBQLN1 PMID:15147878; IPI with RNF11 PMID:15231748; IPI with DNAJB2 PMID:15936278; IPI with UBE2O PMID:19549727; 20 more
- NTMT1: enables, IPI with RCC1 PMID:20668449; IPI with GLYR1 PMID:32296183
- ADARB1: enables, IPI with WWP2 PMID:21847096; IPI with PIN1 PMID:21847096; IPI with NKRF PMID:32296183; IPI with PRKRA PMID:32296183; 14 more
- LRIF1: enables, IPI with GADD45G PMID:15383276; IPI with GIT1 PMID:15383276; IPI with CBX5 PMID:20562864; IPI with CBX3 PMID:21888893; 33 more
- CTNNA2: enables, IPI with ZNF639 PMID:16182284; IPI with ZNF639 (occurs in mitochondrion) PMID:16182284; IPI with CTNNB1 PMID:17679699; IPI with TAX1BP3 PMID:33961781; 25 more
- CTSZ: enables, IPI with KRTAP5-9 PMID:21516116; IPI with PLSCR1 PMID:25416956; IPI with KRTAP5-9 PMID:25416956; IPI with MTUS2 PMID:25416956; 20 more
- XAGE2: enables, IPI with EHMT2 PMID:16189514; IPI with TERF2IP PMID:21044950; IPI with GMCL2 PMID:25416956; IPI with GMCL1 PMID:28514442; 3 more
- CDIP1: enables, IPI with TNIP1 PMID:21516116; IPI with TNIP1 PMID:25416956; IPI with LAT PMID:32296183; IPI with EPN2 PMID:32296183; 9 more
- VASH1: enables, IPI with DHPS PMID:25416956; IPI with SVBP PMID:29146869; IPI with SVBP PMID:31171830; IPI with SVBP PMID:31235910; 1 more
- CCDC60: enables, IPI with MTUS2 PMID:25416956; IPI with MTUS2 PMID:31515488
- PROKR1: enables, IPI with RAMP1 (occurs in plasma membrane) PMID:39083597; IPI with RAMP2 (occurs in plasma membrane) PMID:39083597; IPI with RAMP3 (occurs in plasma membrane) PMID:39083597
- WDR62: enables, IPI with MAPK9 PMID:16189514; IPI with MAGEB4 PMID:25416956; IPI with MAPK9 PMID:25416956; IPI with P4HA3 PMID:25416956; 11 more
- FOSL2: enables, IPI with JUNB PMID:19321746; IPI with JUN (occurs in chromatin) PMID:20102225; IPI with ATF2 PMID:20102225; IPI with JUNB PMID:20102225; 51 more
- SIRT7: enables, IPI with UBTF PMID:19174463; IPI with ELK4 PMID:22722849; IPI with POLR1E PMID:24207024; IPI with NRF1 PMID:25792330; 8 more
- B3GNT3: enables, IPI with PGRMC1 PMID:28514442; IPI with PGRMC1 PMID:33961781; IPI with PGRMC1 PMID:40205054
- GSPT1: enables, IPI with PABPC1 PMID:12489690; IPI with UniProtKB:P61286 PMID:12489690; IPI with HINFP PMID:17577209; IPI with PABPC1 PMID:18256688; 11 more
- EGFLAM: enables, IPI with GPR179 (occurs in extracellular matrix) PMID:30282023
- ODAD3: enables, IPI with SUV39H1 PMID:23455924; IPI with KDM1A PMID:23455924; IPI with ODAD1 PMID:25192045; IPI with NECAB2 PMID:25416956; 17 more
- SLC13A3: enables, IPI with LEUTX PMID:32296183; IPI with CYB5R3 PMID:32296183; IPI with ARL13B PMID:32296183; IPI with FAM209A PMID:32296183; 5 more
- SPDEF: enables, IPI with COX5A PMID:32296183; IPI with PSMA1 PMID:32296183; IPI with TTC23 PMID:32296183; IPI with SNX20 PMID:32296183; 4 more
- NRBP1: enables, IPI with RAC3 (occurs in perinuclear region of cytoplasm; occurs in ruffle) PMID:11956649; IPI with UniProtKB:P14340 (occurs in perinuclear region of cytoplasm) PMID:15084397; IPI with TSC22D4 PMID:16189514; IPI with TSC22D4 PMID:21516116; 16 more
- BLOC1S2: enables, IPI with SNAPIN (occurs in BLOC-1 complex) PMID:15102850; IPI with BLOC1S1 (occurs in BLOC-1 complex) PMID:15102850; IPI with BLOC1S3 (occurs in BLOC-1 complex) PMID:15102850; IPI with BLOC1S5 (occurs in BLOC-1 complex) PMID:15102850; 35 more
- G3BP1: enables, IPI with CAPRIN1 (occurs in cytoplasmic stress granule) PMID:18005740; IPI with USP10 (occurs in early endosome) PMID:19615732; IPI with ATXN2L PMID:19615732; IPI with STYXL1 PMID:20180778; 67 more
- RABGGTA: enables, IPI with CHM PMID:21905166; IPI with CHM PMID:28514442; IPI with RABGGTB PMID:28514442; IPI with RABGGTB PMID:31209342; 7 more
- H1-2: enables, IPI with PHF6 PMID:22720776; IPI with H2BC21 (occurs in nucleus) PMID:30021884; IPI with H2AC21 (occurs in nucleus) PMID:30021884; IPI with FTSJ3 (occurs in nucleus) PMID:30021884; 8 more
- MTHFS: enables, IPI with PLCL2 PMID:28514442; IPI with PLCL2 PMID:33961781
- XPA: enables, IPI with XAB2 PMID:10944529; IPI with RPA2 PMID:10982866; IPI with ERCC1 PMID:11058119; IPI with RPA2 PMID:12527904; 35 more
- MAPK1: enables, IPI with PTPN7 PMID:10415025; IPI with PTPRR PMID:10601328; IPI with DUSP16 PMID:11489891; IPI with PTPN7 PMID:12592337; 96 more
- DET1: enables, IPI with DDB1 PMID:14739464; IPI with COP1 PMID:14739464; IPI with CUL4A, DDB1 PMID:16949367
- ZMYM5: enables, IPI with ETV5 PMID:17126306; IPI with SUMO1 PMID:25416956; IPI with ZNRD2 PMID:32296183; IPI with DES PMID:32296183; 14 more
- COPE: enables, IPI with COPA PMID:16169070; IPI with EFHC2 PMID:25416956; IPI with EFHC2 PMID:32296183; IPI with CDC42EP3 PMID:32296183; 2 more
- PKIB: enables, IPI with PRKACA PMID:32296183; IPI with KRTAP3-1 PMID:32296183
- ADI1: enables, IPI with MMP14 PMID:14718544; IPI with MMP14 (occurs in plasma membrane) PMID:14718544; IPI with APPL1 PMID:32296183
- MEF2C: enables, IPI with HAND2 PMID:15486975; IPI with MAML1 PMID:16510869; IPI with MAP2K5 PMID:18588859; IPI with HDAC9 PMID:20211142; 9 more
- FOXD4L6: enables, IPI with MDFI PMID:25416956; IPI with MDFI PMID:32296183; IPI with PLG PMID:32814053; IPI with APOE PMID:32814053; 15 more
- NUP85: enables, IPI with SEC13 PMID:15146057; IPI with NUP107 PMID:15146057; IPI with NUP43 PMID:15146057; IPI with NUP37 PMID:15146057; 12 more
- DHX16: enables, IPI with SF3B2 PMID:22365833; IPI with DHX38 PMID:22365833; IPI with GPKOW PMID:22365833; IPI with XAB2 PMID:22365833; 6 more
- ZFP91: enables, IPI with AGR2 PMID:32296183; IPI with POU6F2 PMID:32296183; IPI with UniProtKB:Q05BL1 PMID:32296183; IPI with UBE2I PMID:32296183; 6 more
- ZNF596: enables, IPI with PSMA6 PMID:32296183
- TMSB10: enables, IPI with POT1 PMID:21044950; IPI with ALAS1 PMID:25416956; IPI with KRTAP9-2 PMID:25416956; IPI with ALAS1 PMID:32296183
- TMEM239: enables, IPI with SDCBP PMID:25416956; IPI with ATF7 PMID:25416956; IPI with USP5 PMID:25416956; IPI with FGD2 PMID:25416956; 64 more
- SMOC2: enables, IPI with KRTAP5-1 PMID:32296183
- DTNB: enables, IPI with NUP62 PMID:16189514; IPI with TRAF2 PMID:16189514; IPI with HMG20A PMID:16189514; IPI with CTNNAL1 PMID:21115837; 84 more
- TTI1: enables, IPI with TELO2 PMID:20371770; IPI with TELO2 PMID:20801936; IPI with ATM PMID:20810650; IPI with ATR PMID:20810650; 4 more
- RASA1: enables, IPI with PDGFRB PMID:1314164; IPI with PDGFRB PMID:1375321; IPI with PTK2 PMID:15077193; IPI with CAV1 PMID:15504032; 25 more
- COMMD6: enables, IPI with COMMD1 PMID:15799966; IPI with CUL4A PMID:21778237; IPI with ZFP36 PMID:21784977; IPI with CCDC22 PMID:23563313; 23 more
- FUCA2: enables, IPI with MEOX2 PMID:25416956; IPI with MEOX2 PMID:31515488; IPI with TNPO2 PMID:32296183; IPI with WNT11 PMID:32296183; 12 more
- ABL1: enables, IPI with SORBS1 PMID:11374898; IPI with TERF1 PMID:11375976; IPI with ATM PMID:11375976; IPI with ABI1 PMID:11418237; 87 more
- MITD1: enables, IPI with CHMP2A PMID:16730941; IPI with UniProtKB:P04618 PMID:22190034; IPI with CHMP2A PMID:23045692; IPI with IST1 PMID:23045692; 15 more
- CALCOCO1: enables, IPI with NDC80 PMID:16189514; IPI with UniProtKB:O42486 PMID:16344550; IPI with GRIP1 PMID:16344550; IPI with NDC80 PMID:25416956; 20 more
- CD46: enables, IPI with C3 PMID:18796626; IPI with C3 PMID:23086448; IPI with JAG1 PMID:23086448; IPI with GPR37L1 PMID:32296183; 22 more
- PRDX5: enables, IPI with PEX5 PMID:10514471; IPI with SOD1 (occurs in mitochondrion; occurs in lysosome) PMID:29128334; IPI with SMCP PMID:32296183; IPI with CDKN2D PMID:32296183; 1 more
- COL3A1: enables, IPI with LAIR1 PMID:16754721; IPI with VWF PMID:16912226; IPI with SPARC PMID:19011090; IPI with UniProtKB:O01949 PMID:20015075; 4 more
- BTK: enables, IPI with PRKCQ PMID:11788586; IPI with PIKFYVE PMID:15046600; IPI with PTK6 PMID:15539407; IPI with BLNK PMID:16969585; 12 more
- C1QTNF5: enables, IPI with MFRP (occurs in nucleus; occurs in cytoplasm) PMID:16600989; IPI with MFRP PMID:17122143; IPI with MFRP PMID:24531000; IPI with SGTA PMID:32296183; 2 more
- LAIR2: enables, IPI with SGTA PMID:25416956; IPI with EMILIN1 PMID:25416956; IPI with SGTA PMID:32296183; IPI with LCN2 PMID:32296183; 4 more
- KCNJ8 (potassium inwardly rectifying channel subfamily J member 8): enables, IPI with EMD PMID:32296183; IPI with TMEM54 PMID:32296183; IPI with TMEM140 PMID:32296183
- EIF5B: enables, IPI with EIF1AY PMID:12569173; IPI with ETS1 PMID:20195357; IPI with EIF1AX PMID:30211544; IPI with EIF5 PMID:30211544; 4 more
- DDR2: enables, IPI with COL11A2 PMID:17703188; IPI with HSP90AB1 PMID:22939624; IPI with CDC37 PMID:25036637; IPI with DDR1 PMID:33961781; 4 more
- KRTAP5-1: enables, IPI with UniProtKB:A2BDE7 PMID:32296183; IPI with CRY2 PMID:32296183; IPI with KRTAP5-6 PMID:32296183; IPI with KRTAP5-3 PMID:32296183; 6 more
- AR: enables, IPI with TGFB1I1 PMID:10075738; IPI with KAT7 PMID:10930412; IPI with CTNNB1 (occurs in nucleus) PMID:10987273; IPI with PIAS2 PMID:11477070; 95 more
- OSBPL6: enables, IPI with UniProtKB:Q9Q2G4 PMID:22190034; IPI with KLF11 PMID:32814053
- SH3GLB1: enables, IPI with BAX PMID:11161816; IPI with SH3GLB2 PMID:11161816; IPI with UVRAG PMID:17891140; IPI with BAX PMID:19074440; 163 more
- HMGB2: enables, IPI with SET PMID:11909973; IPI with PKNOX1 PMID:25416956; IPI with ZNF428 PMID:29721183; IPI with MIEN1 PMID:29721183; 12 more
- TPM3: enables, IPI with KXD1 PMID:16189514; IPI with IFIT3 PMID:21516116; IPI with C1orf216 PMID:21516116; IPI with MAD1L1 PMID:21516116; 59 more
- LACC1: enables, IPI with FASN PMID:27478939; IPI with ORC4 PMID:28514442; IPI with OSER1 PMID:28514442; IPI with UniProtKB:Q40772 PMID:31875558; 2 more
- IMP3: enables, IPI with MPHOSPH10 PMID:12655004; IPI with CCNDBP1 PMID:19060904; IPI with CCNDBP1 PMID:25416956; IPI with ZYX PMID:25416956; 20 more
- CEP43: enables, IPI with WRNIP1 PMID:17888034; IPI with VASP PMID:25416956; IPI with CEP19 PMID:25416956; IPI with CEP19 PMID:26638075; 13 more
- CDT1: enables, IPI with GMNN (occurs in nuclear pre-replicative complex) PMID:11125146; IPI with CDC6 (occurs in nuclear pre-replicative complex) PMID:14672932; IPI with GMNN (occurs in nuclear pre-replicative complex) PMID:14993212; IPI with GMNN (occurs in nuclear pre-replicative complex) PMID:15232106; 21 more
- TGFB3: enables, IPI with LTBP1 (occurs in fibroblast) PMID:10930463; IPI with LTBP3 PMID:10930463; IPI with TGFBR2 PMID:11157754; IPI with TGFBR2 PMID:11850637; 7 more
- EVA1A: enables, IPI with TSPAN4 PMID:32296183; IPI with GYPA PMID:32296183; IPI with MS4A13 PMID:32296183; IPI with SGTB PMID:32296183; 1 more
- ZDHHC12: enables, IPI with ABHD8 PMID:39225180; IPI with NLRP3 PMID:39225180
- RAB3B: enables, IPI with RAB3GAP1 PMID:24891604; IPI with RABIF PMID:32296183; IPI with VRTN PMID:32296183; IPI with RABIF PMID:33961781
- TMEM69: enables, IPI with UniProtKB:A5PKU2 PMID:32296183; IPI with AQP6 PMID:32296183; IPI with TMEM14B PMID:32296183
- MAPKAP1: enables, IPI with PRKDC PMID:24365180; IPI with AKT1 PMID:24670654; IPI with PRKCE PMID:28934384; IPI with MTOR, RICTOR, MLST8 PMID:29567957; 2 more
- H2BC10 (H2B clustered histone 10): enables, IPI with TP53BP2 PMID:25416956; IPI with TP53BP1 PMID:27462807; IPI with AP2M1 PMID:32296183; IPI with VRK1 PMID:35390161
